# PHENACEMIDE

Organism: Homo sapiens
Source: Harmonizome dataset DGIdb Drug Targets 2026
Set type: drug
Association: protein-drug associations by data aggregation and curation
Measurement: association by data aggregation

Genes (11):
SCN1A, XK, SCN7A, SCN11A, SCN3A, SCN2A, SCN4A, SCN8A, SCN10A, SCN9A, SCN5A

Link: https://dgidb.org/results?searchType=drug&searchTerms=PHENACEMIDE
